HP_UPSLANTED_PALPEBRAL_FISSURE
Homo sapiens, MSigDB 2026.2.Hs, Human Phenotype Ontology

Upslanted palpebral fissure. The palpebral fissure inclination is more than two standard deviations above the mean for age (objective); or, the inclination of the palpebral fissure is greater than typical for age. [PMID:19125427]

Exact source: HP:0000582

Members (360):
ABL1, ACBD6, ACTB, ADAMTS3, ADAMTSL2, ADARB1, ADAT3, ADNP, AGO2, AGR2, AHDC1, ALG2, ALX4, ANK1, ANKLE2, ANKRD11, ANKRD17, AP1S1, AP3B1, ARID1B, ARVCF, ASPM, ASXL1, ASXL3, ATAD3A,
ATRX, ATXN7L3, AUTS2, B3GLCT, BCL11B, BICRA, BLTP1, BORCS8, BPTF, BRCA1, BRCA2, BRIP1, BUB1B, C2CD3, CACHD1, CACNA1G, CASP2, CCDC22, CCDC32, CD96, CDC42, CDC42BPB, CDK13, CDK5RAP2, CDK6,
CENPE, CEP135, CEP152, CEP295, CERT1, CHAMP1, CHASERR, CHD4, CHD5, CIT, CLTC, CNOT2, CNOT3, CNTNAP2, COG1, COG7, COG8, COL3A1, COMT, COPB1, COPB2, CPAP, CREBBP, CTCF, CTU2,
DDB1, DEAF1, DHCR7, DHX9, DLG3, DLX4, DONSON, DOT1L, DPH5, DPYD, DVL1, DVL3, DYNC1I2, DYRK1A, EBF3, EBP, EFTUD2, EHMT1, EIF2AK3, EIF4A2, ELFN1, EP300, ERCC4, ERI1, ESAM,
EXOC2, EXOSC2, EXTL3, FAAP100, FAM177A1, FANCA, FANCB, FANCC, FANCD2, FANCE, FANCF, FANCG, FANCI, FANCL, FANCM, FBXO31, FGFR1, FGFR2, FIG4, FLNA, FRYL, FZD2, GAD1, GATA4, GATAD2B,
GJA1, GJA5, GJA8, GNB2, GON4L, GP1BB, GTF3C3, GTPBP2, H3-3A, H4C11, H4C3, H4C5, HBB, HDAC4, HECTD4, HERC1, HERC2, HHAT, HIRA, HIVEP2, HNRNPR, HNRNPU, HS2ST1, HSD17B4, HUWE1,
IFT140, IFT56, IFT57, IGF1R, IL1RAPL1, ITPR1, JAG1, JARID2, JMJD1C, KANSL1, KAT8, KDM2B, KDM4B, KDM5C, KIF11, KIF14, KLHL20, KNL1, LIG4, LMBRD2, LMNB1, LRRC8C, MAD2L2, MAF, MAGEL2,
MAP3K7, MAPRE2, MAU2, MCM7, MCPH1, MCTP2, MDGA2, MECP2, MED13L, MEF2C, MEGF8, MEIS2, METTL5, MFSD2A, MKRN3, MRPS2, MSL2, MTSS2, MYCN, NARS1, NAV3, NBN, NCAPD3, NDUFS4, NFIA,
NFIX, NOG, NONO, NPAP1, NR2F1, NRCAM, NSD2, NSDHL, NUP37, NXN, OCRL, PAK3, PALB2, PAN2, PARS2, PCDHGC4, PCNT, PDCD6IP, PEX1, PEX10, PEX11B, PEX12, PEX13, PEX14, PEX16,
PEX19, PEX2, PEX26, PEX3, PEX5, PEX6, PEX7, PGAP1, PGAP2, PGAP3, PHC1, PHF8, PHIP, PIGA, PIGB, PIGL, PIGN, PIGO, PIGT, PIGV, PIGW, PIGY, PLPBP, PMM2, POGZ,
POLA1, POLR1A, POLR3A, POLR3GL, PPP1CB, PPP1R12A, PPP1R21, PQBP1, PRDM13, PRKAR1B, PSMD12, PTCH1, PTPMT1, PUF60, PURA, PWAR1, PWRN1, PYCR2, QRICH1, RAB11B, RAD21, RAD51, RAD51C, RAI1, RAP1B,
RBSN, RDH11, RERE, RFWD3, RFX7, RIPK4, RNU2-2, RNU4-2, ROR2, RREB1, RTTN, SARS1, SASS6, SCNM1, SEC24C, SEPTIN9, SETD2, SETD5, SIM1, SLC30A9, SLX4, SMC1A, SMS, SNORD115-1, SNORD116-1,
SNRPN, SPECC1L, SPEN, SPOUT1, SPTBN1, STEEP1, STIL, TAF13, TAF4, TBCD, TBCK, TBX1, TBX6, TCF4, TCP1, TELO2, TFAP2A, TGDS, THOC6, TLK2, TMCO1, TOE1, TOR1A, TRAPPC10, TRAPPC14,
TRIO, TRIP12, TRPM3, TRRAP, TUBB, TUBGCP2, UBAP2L, UBE2A, UBE2T, UBE3B, UBR1, UFD1, UGGT1, UQCC2, USP9X, VAC14, WARS1, WASF1, WBP4, WDR26, WDR35, WDR62, WDR83OS, WNT5A, WSB2,
WWOX, XRCC2, ZC4H2, ZFX, ZIC2, ZMIZ1, ZMYND11, ZNF148, ZNF292, ZNF526
